membrane fusion
Homo sapiens, miEAA, miRPathDB GO Biological process mature

microRNAs (4):
- hsa-miR-148a-3p
- hsa-miR-30a-5p
- hsa-miR-5587-3p
- hsa-miR-9-5p
